regulation of cellular response to growth factor stimulus
Macaca mulatta, Gene Ontology annotations

Any process that modulates the rate, frequency, or extent of a change in state or activity of a cell (in terms of movement, secretion, enzyme production, gene expression, etc.) as a result of a growth factor stimulus.

Identifier: GO:0090287
Parent terms: is a regulation of response to stimulus
Regulates: regulates cellular response to growth factor stimulus
Child terms with annotated genes: regulation of BMP signaling pathway (67); regulation of vascular endothelial growth factor receptor signaling pathway (16); regulation of fibroblast growth factor receptor signaling pathway (17); regulation of neurotrophin TRK receptor signaling pathway (6); negative regulation of cellular response to growth factor stimulus (65); regulation of cellular response to vascular endothelial growth factor stimulus (25); regulation of cellular response to transforming growth factor beta stimulus (90); regulation of cell chemotaxis to fibroblast growth factor (6); regulation of cellular response to hepatocyte growth factor stimulus (1)
Aspect: biological process
Evidence codes: IEA electronic annotation

Genes annotated directly (1):
- INTS9 (integrator complex subunit 9): involved in, IEA

Further genes annotated to more specific terms (193):
ACVRL1, ADAM17, ADAMTS12, ADAMTS3, ADAMTSL2, ADGRG1, AGT, AGTR2, ANGPT1, ARK2C, ASPN, ATP2B4, BAMBI, BCL9L, BMP4, CCBE1, CCN1, CD109, CD63, CDH5, CDKN1C, CEP128, CER1, CHRD, CHRDL1,
CHRDL2, CILP, CITED2, CNPY1, CRB2, CREB3L1, CREBBP, CXCL13, CYFIP2, DAB2IP, DLL1, DLX1, DSTYK, EID2, ELAPOR2, EMILIN1, ENG, EP300, EPN2, FAM89B, FBN1, FBN2, FBXL15, FERMT1, FGF1,
FGF16, FGF18, FGF2, FGF4, FKBP1A, FLCN, FOLR1, FOXD1, FST, FSTL3, GDF15, GDF2, GDF3, GDF5, GIPC1, GLG1, GPC1, GPR155, GRB10, GREM1, GREM2, HGS, HIF1AN, HIPK2, HRG,
HSP90AB1, HTRA3, IL17F, IL17RD, IL4, ILK, ING2, ITGA3, ITGA5, ITGB1, ITGB3, JCAD, KCP, KDR, LATS1, LATS2, LDLRAD4, LEMD3, LOC709988, LRG1, LRIT3, LRP2, MEN1, MMRN2, MT3,
MYOCD, NBL1, NEDD4, NGLY1, NKX2-1, NOG, NOTCH1, NR2F2, NREP, NRP1, NRROS, NUMA1, OVOL2, PALS1, PDPK1, PIK3CB, PIN1, PMEPA1, PPM1A, PRDM16, PRKCB, PRKD2, PRMT1, PROX1, PTPN1,
RBPJ, RNF111, ROBO1, SCUBE3, SDCBP, SEMA6A, SFRP4, SHISA2, SIRT1, SKI, SKIL, SKOR1, SKOR2, SLIT2, SMAD2, SMAD4, SMAD6, SMAD7, SMOC2, SMURF1, SMURF2, SNW1, SNX6, SORL1, SOST,
SOSTDC1, SOX11, SPART, SPRED1, SPRED2, SPRY1, SPRY2, SPRY3, SPRY4, STK11, STRAP, SULF1, SULF2, TFAP2B, TGFB1I1, TGFBR3, TGFBR3L, THBS1, TMEM108, TMEM204, TMEM53, TNFAIP6, TRIM33, TSC22D1, TWSG1,
UBE2O, USP15, VASN, VEGFA, VEPH1, VTN, VWC2, VWC2L, WASF1, WFIKKN1, WFIKKN2, WNT1, ZBTB7A, ZDHHC17, ZEB2, ZNF423, ZNF451, ZNF703
